Gene list: Motor Cortex-cluster-LINC00507+ ATP7B+ Layer 2 Glutamatergic Neuron
Species: Homo sapiens
Database: Enrichr library Azimuth 2023
Set type: marker genes of a cell type
Resource: https://azimuth.hubmapconsortium.org/

Genes (9):
CHRM2, SEMA5A, ATP7B, RASAL1, ITGB8, KCNK2, LINC00507, ACVR1C, BDNF
